microRNA set: SZRD1
Species: Homo sapiens
Database: miEAA, NPInter mature

microRNAs (25):
hsa-miR-665 hsa-miR-27b-3p hsa-miR-129-1-3p hsa-miR-27a-3p hsa-miR-346 hsa-miR-4295 hsa-miR-148b-3p hsa-miR-370-3p hsa-miR-130a-3p hsa-miR-454-3p hsa-miR-128-3p hsa-miR-130b-3p hsa-miR-449b-3p hsa-miR-152-3p hsa-miR-34c-3p hsa-miR-301a-3p hsa-miR-3666 hsa-miR-301b-3p hsa-miR-328-3p hsa-miR-129-2-3p hsa-miR-148a-3p hsa-miR-216a-3p hsa-miR-3681-3p hsa-miR-34a-3p hsa-miR-449a
